positive regulation of telomere maintenance via telomere lengthening
Gallus gallus, Gene Ontology annotations

Any process that activates or increases the frequency, rate or extent of telomere maintenance via telomere lengthening.

Identifier: GO:1904358
Synonyms: up regulation of telomere maintenance via telomere lengthening; up-regulation of telomere maintenance via telomere lengthening; upregulation of telomere maintenance via telomere lengthening
Parent terms: is a positive regulation of telomere maintenance; is a regulation of telomere maintenance via telomere lengthening
Regulates: positively regulates telomere maintenance via telomere lengthening
Child terms with annotated genes: positive regulation of telomere maintenance via telomerase (5)
Aspect: biological process
Evidence codes: IBA biological aspect of ancestor; IEA electronic annotation

Genes annotated directly (4):
- ATM (ATM serine/threonine kinase): involved in, IBA; IEA
- DHX36 (DEAH-box helicase 36): involved in, IEA
- RTEL1 (regulator of telomere elongation helicase 1): involved in, IEA
- TNKS (tankyrase): involved in, IEA

Further genes annotated to more specific terms (3):
PARN, POT1, PTGES3
